Gene list: Mouse 264 SUB
Species: Mus musculus
Database: Enrichr library Allen Brain Atlas 10x scRNA 2021
Set type: marker genes of a cell type
Resource: https://portal.brain-map.org/

Up-regulated or higher (141):
Abcb7, Adgrl2, ADSS, Agk, Amfr, Ankrd13c, Aph1b, Arel1, Arhgap12, Arhgef2, Armcx3, Armh4, Bcl6, Bcr, Bphl, Bzw2, Camkmt, Cand1, Ccdc6, Cdc73, Cds1, Cert1, Chordc1, Ckmt1, Cyb561,
Cyp51, D5Ertd579e, Dcun1d4, Dexi, Dlst, Dnah9, Dtnbp1, Dusp5, Dusp6, Dzip1, Efnb2, Eif2s3x, Emb, Fam120b, Fam234b, Fgf11, Fgfr1, Fndc4, Focad, Fosl2, Garem1, Gcc2, Gfm1, Gfra1, Gm38393,
Gmds, Gmpr, Gnb5, Golph3, Hapstr1, Hdlbp, Hnrnph2, Immp2l, Iqsec3, Kbtbd7, Klhl15, Kpna4, Lasp1, Lgalsl, Lin54, Lnpk, Lonrf1, Lpp, Lrrn3, Lztfl1, Magee1, Man2a1, Map2k6, Metap1, Mindy3,
Mirt1, Mosmo, Nab1, Nabp1, Ncor2, Nf2, Nr1d2, Nr2c2, Nudt9, Picalm, Plpp6, Pole4, Ppp4r3a, Psrc1, Ptprr, Rab21, Rab3gap1, Rab8b, Rab9b, Rabggta, Ralgapb, Rgma, Rhot1, Rmnd5a, Rnf103,
Sacm1l, Sash1, Scarb2, Sec14l1, Slc17a6, Slitrk1, Snrk, Snx25, Spcs3, Ss18l1, Ssb, St6galnac3, Stac, Stam2, Stt3b, Tank, Tex2, Thap12, Tiprl, Tmed7, Tmem200a, Tmem33, Tnks, Trank1, Trib2,
Tspan9, Ube2q2, Usp15, Usp31, Usp45, Vat1l, Vma21, Wsb1, Xiap, Zbtb11, Zdbf2, Zfp260, Zfp644, Zfp91, Zmym2, Zng1

Down-regulated or lower (14):
Foxn3, Nrn1, Cacna1c, Ak5, Robo1, Cacna1d, Nav2, Arfgef3, Tenm1, Gria4, Etl4, Zeb2, Atp8a1, Robo2
